Disease: rheumatic heart disease
Species: Saccharomyces cerevisiae S288C
Database: Alliance of Genome Resources disease annotations
Description: A heart valve disease that is characterized by repeated inflammation with fibrinous repair caused by an autoimmune reaction to Group A beta-hemolytic streptococci (GAS) that results in valvular damage. The cardinal anatomic changes of the valve include leaflet thickening, commissural fusion, and shortening and thickening of the tendinous cords.
Identifier: DOID:0050827
Synonyms: Bouillaud's Disease; Bouillaud disease; Bouillauds Disease; rheumatic carditis; rheumatic heart diseases
Parent terms: is a rheumatic fever; is a heart valve disease
Evidence codes: IEA electronic annotation

Associated genes (4):
- ACT1 (actin): marker via orthology, IEA based on Acta2 (Rno)
- TDH1 (glyceraldehyde-3-phosphate dehydrogenase (phosphorylating) TDH1): marker via orthology, IEA based on Gapdh (Rno)
- TDH2 (glyceraldehyde-3-phosphate dehydrogenase (phosphorylating) TDH2): marker via orthology, IEA based on Gapdh (Rno)
- TDH3 (glyceraldehyde-3-phosphate dehydrogenase (phosphorylating) TDH3): marker via orthology, IEA based on Gapdh (Rno)
